Organism: Homo sapiens
Source: CellMarker 2.0
Tissue: Bronchial vessel
Condition: normal

Marker genes (1):
- SNAP25 (synaptosome associated protein 25): experiment (PMID 33208946)

Cell type: Intrinsic neuron, Bronchial vessel
Papers: A molecular cell atlas of the human lung from single-cell RNA sequencing. Nature 2020 (PMID 33208946)
